Organism: Homo sapiens
Source: Harmonizome dataset WikiPathways Pathways 2014
Set type: pathway

Genes (8):
- ADH5 (alcohol dehydrogenase 5 (class III), chi polypeptide)
- ALDH1A1 (aldehyde dehydrogenase 1 family member A1)
- ALDH1L1 (aldehyde dehydrogenase 1 family member L1)
- CBS (cystathionine beta-synthase)
- CEBPB (CCAAT enhancer binding protein beta)
- CREB1 (cAMP responsive element binding protein 1)
- CYP2E1 (cytochrome P450 family 2 subfamily E member 1)
- MTHFR (methylenetetrahydrofolate reductase)

Gene set: Folate-Alcohol and Cancer Pathway(Homo sapiens)
Link: http://www.wikipathways.org/instance/WP1589_r82223
